# GOBP_SEXUAL_REPRODUCTION

Organism: Homo sapiens
Source: MSigDB 2026.2.Hs, GO biological process

sexual reproduction

Members (870):
ABHD2 ACE ACR ACRBP ACRV1 ACTL7A ACTL9 ADAD2 ADAM18 ADAM2 ADAM20 ADAM21 ADAM28 ADAM29 ADAM32 ADAM7 ADAMTS16 ADCY10 ADCY3 ADGB ADGRG2 AGFG1 AGFG2 AKAP3 AKAP4
ALDOA ALKBH5 AMH ANAPC1 ANAPC10 ANAPC11 ANAPC13 ANAPC15 ANAPC16 ANAPC2 ANAPC4 ANAPC5 ANAPC7 ANG ANGPT2 ANKLE1 ANKRD31 AR ARMC12 ARMC2 ARMC3 ARRDC5 ASPM ASTL ASZ1
ATM ATP2B4 AURKA AXDND1 AZIN2 BAG6 BBOF1 BBS2 BBS4 BCKDK BCL2L10 BCL2L2 BIRC3 BMAL1 BMP15 BMPR1B BNC1 BOLL BPY2 BPY2B BPY2C BRCA2 BRD2 BRDT BRIP1
BRME1 BSPH1 BTBD18 C14orf39 C1orf146 C3orf62 C9orf78 CABS1 CABYR CACNA1H CALR CATSPER1 CATSPER2 CATSPER3 CATSPER4 CATSPERB CATSPERD CATSPERE CATSPERG CATSPERH CATSPERQ CATSPERT CATSPERZ CBY3 CCDC136
CCDC146 CCDC159 CCDC178 CCDC181 CCDC28A CCDC34 CCDC38 CCDC42 CCDC62 CCDC63 CCDC87 CCER1 CCIN CCNA1 CCNB1 CCNB1IP1 CCNI CCNY CCNYL1 CCR6 CD9 CDC16 CDC20 CDC23 CDC25A
CDC25B CDC25C CDC26 CDC27 CDCA2 CDK1 CDK16 CDK2 CDY1 CDY1B CDY2A CDY2B CDYL CECR2 CELF1 CELF4 CENPS CENPX CEP128 CEP131 CEP57 CETN2 CFAP157 CFAP20 CFAP206
CFAP43 CFAP44 CFAP47 CFAP53 CFAP54 CFAP58 CFAP61 CFAP65 CFAP69 CFAP91 CFAP97D1 CFTR CGA CGB3 CGB7 CHD5 CHFR CHN2 CIB1 CIBAR1 CLGN CLOCK CNBD2 CNTD1 CRISP1
CRTAP CSNK2A2 CT55 CTCF CTCFL CTSH CUL4A CUL4B CXADR CYLC1 CYLC2 CYP26B1 DAZ2 DAZAP1 DAZL DCAF13 DCAF17 DCST1 DCST2 DDB1 DDX25 DDX3X DDX3Y DDX4 DDX6
DEAF1 DEDD DEFB1 DEFB118 DHH DHX36 DIAPH2 DIRAS3 DKKL1 DLEC1 DMC1 DMRT1 DNAH1 DNAH12 DNAH3 DNAH7 DNALI1 DND1 DNHD1 DNMT3L DPY19L2 DPY19L2P2 DRC7 DRC9 DSP
DUSP1 DUSP13B DYNLL1 DZIP1 E2F1 EDN1 EDNRA EFCAB9 EIF4G3 EIF5A2 ELL3 ELSPBP1 EME1 EME2 EPC1 EQTN ERCC4 EREG ESPL1 FAM170A FAM170B FAM50A FAM9A FAM9B FAM9C
FANCD2 FANCM FBXO43 FBXO47 FBXO5 FER FER1L5 FETUB FIGLA FIGNL1 FIMP1 FIRRM FKBP6 FMN2 FNDC3A FNDC8 FOXA3 FOXJ1 FOXJ2 FOXJ3 FOXL2 FREY1 FSHB FSHR FSIP2
FXR1 FZR1 GABRB3 GALNTL5 GARIN1A GARIN1B GDF9 GGN GGT1 GHSR GJA1 GK2 GLI1 GLIPR1L1 GLRA1 GMCL1 GMCL2 GNPDA1 GOLGA2 GPX4 GPX5 GSK3B H1-1 H1-6 H1-7
H1-9P H2BC1 H3-4 HERC4 HERPUD2 HEXB HFM1 HOATZ HORMAD1 HORMAD2 HOXA10 HPGD HROB HSF2BP HSF5 HSPA2 HUS1 HUS1B HVCN1 HYAL3 IFT20 IFT25 IFT27 IFT81 IFTAP
IGF1 IGF2 IGF2R IGSF8 IHO1 IL12B INCENP ING2 INHBA INHBB INSL3 INSR INTS13 IQCF1 IQCN IQUB ITPR1 IZUMO1 IZUMO1R IZUMO3 JAG2 JAM2 KASH5 KAT5 KAT8
KATNAL1 KATNAL2 KCTD19 KDM1B KDM2B KHDRBS1 KIFC1 KIT KLC3 KLHDC3 KLK14 KMT2D KNL1 KRT9 LARP7 LEP LEPR LGR4 LHFPL2 LRGUK LRRC46 LRRC8A LRRK2 LSM14B LY6K
LYZL4 LYZL6 M1AP MAEL MAJIN MAK MAPK15 MARF1 MAST2 MCM8 MCM9 MDK MEA1 MECP2 MEI1 MEI4 MEIG1 MEIKIN MEIOB MEIOC MEIOSIN METTL14 METTL3 MKI67 MKKS
MLH1 MLH3 MMP19 MMP2 MND1 MNS1 MORC1 MOS MOV10 MOV10L1 MRE11 MSH4 MSH5 MSH6 MST1R MUS81 MYBL1 MYCBP MYCBPAP MYH9 NANOS1 NANOS2 NANOS3 NCAPD2 NCAPD3
NCAPH NCAPH2 NDC80 NDRG3 NECTIN2 NELL2 NICOL1 NLRP14 NLRP5 NME5 NOTCH1 NOX5 NPAP1 NPHP1 NPM2 NPPC NPR2 NR0B1 NR5A2 NR6A1 NRIP1 NSUN7 NTRK1 NUF2 NUMA1
OAZ3 OOEP OOSP2 OR10J1 OR2H2 OR7C1 ORC4 OSBP2 OVCH1 OVCH2 P3H4 PABPC1L PABPC4L PAEP PAFAH1B1 PAFAH1B2 PAFAH1B3 PARN PCDH11Y PCSK4 PDCL2 PDE3A PDIK1L PFN4 PGAM2
PIAS1 PIWIL1 PIWIL2 PIWIL3 PIWIL4 PKDREJ PKMYT1 PLA2G10 PLAT PLCB1 PLCZ1 PLD6 PLN PMFBP1 PMS2 PNLDC1 POFUT3 POU4F2 PRDM9 PRKACA PRKACG PRKAG1 PRM1 PRM2 PRMT7
PRND PROK2 PRSS21 PRSS37 PRSS55 PSMA1 PSMA2 PSMA3 PSMA4 PSMA5 PSMA6 PSMA8 PSMB1 PSMB2 PSMB3 PSMB4 PSMB5 PSMB6 PSMB7 PSMC3IP PSME4 PTCH1 PTEN PTN PTTG1
PTTG2 PTTG3P PUM1 PYGO1 RAB24 RAB3A RACGAP1 RAD1 RAD21 RAD50 RAD51 RAD51AP1 RAD51B RAD51C RAD51D RAD54B RAD54L RARA RB1 RBM46 RBMY1B RBX1 REC114 REC8 REDIC1
RFX2 RGS2 RHBDD1 RIMBP3 RIMBP3B RIMBP3C RIMS1 RMI1 RNASE10 RNF2 RNF212 RNF212B RNF8 ROPN1 ROPN1B ROPN1L ROS1 RPA1 RPL10A RPL10L RPL11 RPL12 RPL13 RPL13A RPL14
RPL15 RPL17 RPL18 RPL18A RPL19 RPL21 RPL23 RPL23A RPL24 RPL27 RPL27A RPL28 RPL29 RPL3 RPL30 RPL31 RPL32 RPL34 RPL35 RPL35A RPL36 RPL37 RPL37A RPL38 RPL39L
RPL4 RPL41 RPL5 RPL6 RPL7 RPL7A RPL8 RPL9 RPLP0 RPLP1 RPLP2 RSBN1 RSPH1 RSPH6A RUVBL1 RXFP2 SASS6 SBF1 SEC23IP SELENOF SEMG1 SEMG2 SEPTIN12 SEPTIN14 SEPTIN4
SERPINA5 SFR1 SGO1 SGO2 SHCBP1L SHISA6 SHOC1 SIRT2 SIRT7 SKA1 SKA2 SKA3 SKIL SKP1 SLC19A2 SLC22A16 SLC25A31 SLC26A3 SLC26A6 SLC2A8 SLC4A2 SLC71A1 SLC9A8 SLX4 SMARCA2
SMC1A SMC3 SMC4 SMCP SNRPA1 SOD1 SOFU1 SOHLH1 SOHLH2 SOX30 SOX8 SOX9 SPA17 SPACA1 SPACA3 SPACA4 SPACA5 SPACA5B SPACA6 SPACDR SPAG1 SPAG11B SPAG17 SPAG4 SPAM1
SPANXA1 SPANXA2 SPANXB1 SPATA16 SPATA2 SPATA22 SPATA25 SPATA32 SPATA46 SPATA6 SPATA6L SPATC1L SPDYA SPEF2 SPEM1 SPEM3 SPESP1 SPIDR SPIN1 SPIN2A SPIN2B SPIN3 SPIN4 SPINK13 SPINK2
SPIRE1 SPIRE2 SPMAP2 SPMIP7 SPO11 SPOCD1 SPPL2C SRPK1 SSMEM1 SSTR1 SSX1 STAG3 STAU1 STAU2 STK33 STK35 STRA8 STX2 STXBP1 SUFU SUN1 SUN5 SWI5 SYCE1 SYCE1L
SYCE2 SYCE3 SYCP1 SYCP2 SYCP3 SYT6 SYT8 TAF1L TBC1D21 TCFL5 TCP11 TCP11X1 TCP11X2 TDRD1 TDRD12 TDRD5 TDRD6 TDRD7 TDRD9 TDRKH TDRP TERB1 TERB2 TESK1 TESK2
TESMIN TEX101 TEX11 TEX12 TEX14 TEX15 TEX19 TEX46 TGFBR1 TLE6 TMEM119 TMEM203 TMEM232 TMEM81 TMEM95 TMPRSS12 TNFAIP6 TNP1 TNP2 TOB2 TOP2A TOP2B TOP3A TOP6BL TOPAZ1
TP63 TPGS1 TRIM27 TRIM36 TRIM75 TRIP13 TRPC3 TRPC6 TRPC7 TSGA10 TSKS TSSK1B TSSK2 TSSK3 TSSK4 TSSK6 TTC12 TTC21A TTK TTLL1 TTLL3 TTLL5 TTLL8 TUBA8 TUBB8
TUBG1 TUBG2 TUBGCP2 TUBGCP3 TUBGCP4 TUBGCP5 TUBGCP6 TUT4 TUT7 TXNDC2 TXNDC8 TXNRD3 TYRO3 UBA52 UBAP2L UBE2B UBR2 UBXN8 UNC13B USP17L2 USP26 USP9X USP9Y VCX VDAC2
VDAC3 VPS13B VPS54 WASHC5 WBP2NL WDR33 WDR54 WEE2 WFDC2 WT1 XKRY XRCC2 XRN2 YBX2 YIF1B YTHDC2 YTHDF2 YY1 ZAN ZAR1 ZAR1L ZC3H14 ZCWPW1 ZDBF2 ZDHHC5
ZFP42 ZFP57 ZGLP1 ZMYND12 ZMYND15 ZNF296 ZNF35 ZNF541 ZNF628 ZNF830 ZP1 ZP2 ZP3 ZP4 ZPBP ZPBP2 ZSCAN21 ZSWIM7 ZW10 ZWINT

Exact source: GO:0019953
